Organism: Homo sapiens
Source: DSigDB
Evidence: Therapeutic Target Database

Inhibitor (9):
- C1S (complement C1s)
- FGFR1 (fibroblast growth factor receptor 1)
- FLT1 (fms related receptor tyrosine kinase 1)
- FLT4 (fms related receptor tyrosine kinase 4)
- KDR (kinase insert domain receptor)
- KIT (KIT proto-oncogene, receptor tyrosine kinase)
- PDGFRA (platelet derived growth factor receptor alpha)
- PDGFRB (platelet derived growth factor receptor beta)
- RET (ret proto-oncogene)

Drug s (1):
- C1S (complement C1s)

Compound: SU 5416
